holoprosencephaly 4
Homo sapiens, Rat Genome Database disease ontology annotations

A holoprosencephaly that has material basis in heterozygous mutation in the TGIF gene on chromosome 18p11.

Identifier: DOID:0110880
Synonyms: HPE4
Parent terms: is a autosomal dominant disease; is a holoprosencephaly
Evidence codes: EXP inferred from experiment; IAGP association of genotype and phenotype

Genes annotated directly (1):
- TGIF1 (TGFB induced factor homeobox 1): EXP from CTD; IAGP from ClinVar; IAGP from OMIM; 8 more
